# Joubert syndrome 4

Organism: Danio rerio
Source: Alliance of Genome Resources disease annotations
Evidence codes: IEA electronic annotation

A Joubert syndrome that has material basis in deletions of the NPHP1 gene on chromosome 2q13.

Associated genes (3):
- ahi1 (Abelson helper integration site 1): implicated via orthology, IEA based on AHI1 (Hsa)
- nphp1 (nephronophthisis 1): implicated via orthology, IEA based on NPHP1 (Hsa)
- nphp4 (nephronophthisis 4): implicated via orthology, IEA based on NPHP4 (Hsa)

Identifier: DOID:0110999
Synonyms: JBTS4; Joubert syndrome with renal defect
Parent terms: is a Joubert syndrome; is a cystic kidney disease; is a retinal degeneration
